Organism: Candidozyma auris
Source: Gene Ontology annotations
Aspect: molecular function
Evidence codes: IEA electronic annotation

Genes annotated directly: enables, IEA (6):
B9J08_001182, B9J08_002691, B9J08_004986, CJI97_001424, CJI97_002743, CJI97_005069

GO term: oxygen binding
Binding to oxygen (O2).
Identifier: GO:0019825
Parent terms: is a small molecule binding
